# L-glutamate uniporter activity

Organism: Xenopus tropicalis
Source: Gene Ontology annotations
Aspect: molecular function
Evidence codes: ISS sequence or structural similarity

Catalysis of the active transport of a L-glutamate across a membrane by a mechanism involving conformational change, where energy for active transport is derived from membrane potential if the solute is charged.

Genes annotated directly (1):
- slc17a7 (solute carrier family 17 (vesicular glutamate transporter), member 7): enables, ISS

Identifier: GO:0140788
Parent terms: is a L-glutamate transmembrane transporter activity; is a membrane potential driven uniporter activity
